Organism: Canis lupus familiaris
Source: Gene Ontology annotations
Aspect: cellular component
Evidence codes: IEA electronic annotation

Genes annotated directly (1):
- FBXO7 (F-box protein 7): located in, IEA

GO term: Lewy neurite
Elongated neuronal process, often with side branches and more than one branching point, described in brains of patients with Parkinson's disease. Lewy neurites stain positively for ubiquitin in brainstem and forebrain regions affected in Parkinson's disease.
Identifier: GO:0097462
Parent terms: is a neuron projection
